acetyl-CoA metabolic process
Canis lupus familiaris, Gene Ontology annotations

The chemical reactions and pathways involving acetyl-CoA, a derivative of coenzyme A in which the sulfhydryl group is acetylated; it is a metabolite derived from several pathways (e.g. glycolysis, fatty acid oxidation, amino-acid catabolism) and is further metabolized by the tricarboxylic acid cycle. It is a key intermediate in lipid and terpenoid biosynthesis.

Identifier: GO:0006084
Synonyms: acetyl coenzyme A metabolic process; acetyl coenzyme A metabolism; acetyl-CoA metabolism
Parent terms: is a acyl-CoA metabolic process
Child terms with annotated genes: acetyl-CoA biosynthetic process (11); isopentenyl diphosphate biosynthetic process, mevalonate pathway (4); acetyl-CoA catabolic process (3)
Aspect: biological process
Evidence codes: IBA biological aspect of ancestor; IEA electronic annotation

Genes annotated directly (5):
- ACACA (acetyl-CoA carboxylase alpha): involved in, IEA
- ACACB (acetyl-CoA carboxylase beta): involved in, IEA
- ACOT12 (acyl-CoA thioesterase 12): involved in, IBA; IEA
- HMGCS1 (3-hydroxy-3-methylglutaryl-CoA synthase 1): involved in, IEA; IBA
- HMGCS2 (3-hydroxy-3-methylglutaryl-CoA synthase 2): involved in, IEA; IBA

Further genes annotated to more specific terms (16):
MLYCD, ACSS1, DLAT, NME1, DLD, ACAT1, MVK, PMVK, NUDT8, ACSS2, PPCS, PDHX, LOC119879505, ACLY, MVD, PDHA1
